Organism: Homo sapiens
Source: DSigDB
Evidence: ChEMBL activity

Targets (1):
- CNR1 (cannabinoid receptor 1)

Compound: Rimonabant
